Psychromonas ingrahamii 37: curated Gene Ontology annotations
Source: UniProt-GOA
Evidence codes: ISS sequence or structural similarity

glycerol metabolic process (biological process, GO:0006071)
- glpK (Glycerol kinase): involved in, ISS

glycerol kinase activity (molecular function, GO:0004370)
- glpK: enables, ISS
